# MHC CLASS I DEFICIENCY 2

Organism: Rattus norvegicus
Source: Rat Genome Database disease ontology annotations
Evidence codes: ISO sequence orthology

This disease is an autosomal recessive immunologic disorder characterized by the onset of chronic bacterial sinobronchial infections in the first or second decades of life. Patient cells have decreased or absent expression of MHC type I (HLA class I) antigens on the cell surface. This disease has material basis in autosomal recessive inheritance of TAP2.

Genes annotated directly (1):
- Tap2 (transporter 2, ATP binding cassette subfamily B member): ISO from OMIM; ISO from ClinVar PMID:11529920

Identifier: DOID:9006078
Synonyms: MHC1D2; TAP2-RELATED CONDITION
Parent terms: is a MHC class I deficiency
